Organism: Caenorhabditis elegans
Source: WormEnrichr library Anatomic Associations WormBase 2018
Set type: genes associated with an anatomical structure

Genes (18):
cfi-1, eat-4, egl-43, flp-11, flp-20, gpa-10, gpla-1, inx-11, inx-13, inx-7, itr-1, nlp-13, pdf-1, seb-3, ser-2, sgk-1, srab-12, unc-9

Gene list: LUA(WBbt:0008031)
